# stress resistance: normal

Organism: Candida albicans SC5314
Source: Candida Genome Database phenotype annotations

The level of resistance to stress conditions.

Genes whose perturbation gives this phenotype (4):
- CAALFM_C206630CA (uncharacterized protein): null, homozygous diploid, classical genetics PMID:37913825
- DPB4 (DNA polymerase epsilon noncatalytic subunit): reduction of function, heterozygous diploid, classical genetics, C-terminal deletion mutant phenocopies wild type PMID:39207097
- HFL1 (DNA polymerase epsilon noncatalytic subunit): reduction of function, heterozygous diploid, classical genetics, C-terminal deletion mutant phenocopies wild type PMID:39207097
- ICL1 (isocitrate lyase 1): null, homozygous diploid, classical genetics PMID:11452311
